GO term: CCR2 chemokine receptor binding
Species: Bos taurus
Database: Gene Ontology annotations
Description: Binding to a CCR2 chemokine receptor.
Identifier: GO:0031727
Synonyms: monocyte chemoattractant protein 1 receptor binding
Parent terms: is a CCR chemokine receptor binding
Aspect: molecular function
Evidence codes: IEA electronic annotation

Genes annotated directly (1):
- MSMP (microseminoprotein, prostate associated): enables, IEA
